Regulator: mmu-miR-374b-5p
Species: Mus musculus
Database: RegNetwork

Targets (596):
Stk38l Smc2 Plxna2 Adgrl2 Ktn1 Nppc Ythdc1 Sppl3 Ntf3 Mmadhc Ube2e3 Brinp3 Arhgap23 Ube2d1 Foxo1 Il2 Pcf11 Pikfyve Drd1 Atmin Ahsa2 Sos1 Ddx46 Myt1l Etv3
Ralgds Scn5a Lrig1 Akap8 Tfap4 Reck Dr1 Barhl2 Meis1 Snx4 Dmd Ythdf3 Pappa2 Cntn4 Cadm2 Nipbl Setd2 Rab5c Ythdc2 Rbm27 Numbl Irf2 Il6 Cebpb Hapln1
Rer1 Picalm Taok1 Tm9sf1 Map4k3 Golga1 Etv5 Col4a5 Chrdl2 Dnaaf11 Mapre2 Lrrc58 Tet2 Dcaf6 Pptc7 Nsf Etfa Dtwd1 Abce1 Tra2b Ttc8 Prrc2c Dst Kctd19 Tfdp1
Msi2 Tbx4 Tafa1 Sec23a Gpr101 Ppp1r2 Arcn1 Sike1 Oat Actn4 Syp Ptgs1 Pde7b Phrf1 Neurod1 Larp4b Tmem108 Ddx3y Cbx4 Inhbb Zng1 Elmod2 Lims1 H2-Q1 Nop58
Flt1 Gadd45a Swt1 Herc2 Spin4 Syt1 Ro60 Psd3 Nhlrc2 Zbtb34 Otx2 Abca8b Hlf Nfia Npr3 Gata3 Crebrf Epha4 Nr2f2 Eif4g2 Cul3 Pcdh10 Sybu Scai Msx1
Klhl4 Frmpd4 Rab38 Chst2 Ncoa1 Nmt1 Ppm1d Sec24a Nalcn Bhlhe40 Ttc39b Slc8a1 Ocrl Nono Sim1 Cdk17 Bola3 1700018B24Rik Ide Lamp3 Tbc1d23 Gstt2 Smarcad1 Erc1 Ubap2l
Raet1d Csgalnact2 Efnb2 Oma1 Washc4 Pds5b C80913 Srsf7 Mlx Nt5dc1 Wnt3 Rasa2 Atp6ap2 Wfdc12 Lca5 Pappa Parp8 Setd5 Pdk4 Coa6 Zfp423 Usp16 Zdhhc9 Brcc3 Plppr4
Tmem39a Sema5a Slc6a5 Id1 Rsf1 Cftr Elf1 Myot P2ry10b Spag9 Dusp8 Etv6 Evi5 Mafk Eif5a2 Uhmk1 Ntn1 Kif20a Crk Senp2 Phf21a Met Nrk Atp8b2 Foxp1
Mecp2 Gabpa Arl2bp Rnf7 Dlg3 Srcin1 Nfil3 Ptpn12 Lemd3 Msn Pnrc1 Onecut2 Slc24a2 Mblac2 Armcx5 Clstn3 Hes1 Tmx4 Dlgap1 Tle4 Afap1l2 Pabir2 Ptpn20 Faf2 Mapk6
Braf Pacc1 Megf11 Bmper Ttll4 Zdhhc20 Rp2 Ccl7 Prrx1 Vwc2 Tbx22 Ppip5k2 Vezf1 Slco2a1 Lpar1 Agfg2 Pdzd11 Elovl2 Srsf1 Pbrm1 Stk4 Cradd Ttpal Peli1 Zbtb43
Ccdc88a Fgfr2 Chmp5 Mybl1 Fezf1 Fzd5 Rai1 Ugt8a Amd1 Afg3l2 Esf1 Pten Esrrg Trp53inp1 Ppp2r5c Acsl6 Yeats4 Mob4 Tmod2 Arhgef10l Rorb Tacc1 Rbm41 Cnot6l Lrch1
Kank1 Rbm47 Boc Gopc Slc5a7 Nr1h4 Nr3c1 Lin54 Zdhhc5 Bmp2 Esam Pou4f2 Paip1 Ncoa6 Slc35d3 Asxl2 Slit3 Crtc2 Pcnx1 Nap1l3 Ttbk2 En1 C77370 Tnrc6b Mid2
Iqsec2 Amd2 Map2k4 Kansl1l Sema6a Smyd4 Fosb Tafa2 Tardbp BC016579 Cxadr Fut9 Ldlrad4 Il17f Bicd2 Taf12 Sp1 Dcaf1 Mkx Aff4 Dyrk1a Dgka Trpa1 Adnp Scn2b
Hivep2 Mup21 Nrn1 Isl1 Camsap2 Dach1 Mex3a Zer1 Akap12 Nup107 Zfp281 Rc3h2 Rprd2 Hoxa11 Eif2s2 Ptpn14 Anln Nog Tent2 Sez6 Mbnl2 Taf5l Cobll1 Neo1 Chl1
Gsk3b Gpr119 Stau2 Rap1b Ust Gpc6 Hspa4 Tbc1d9 Yod1 Acyp2 Pdpk1 Ccnl1 Qser1 Mrtfa Skil Kcnj14 Arl15 Lats1 Plekha3 Akt1 Osbp Sp3 Rasef Fmr1 Zfr
Cebpa Serpina7 Arpc1a Zbtb6 Slc17a1 Sf1 Nebl Tnfsf11 Ltbp1 Pde4b Nfkbiz Myf6 Abr Dhx9 Hdac2 Ndufa1 Fbxo42 Trappc8 Sp4 Mindy2 Nhlh2 Rab10 Six5 Vps13b Ensa
Cldn14 Plpp2 Edar Hbp1 Gtpbp1 Golim4 Sorcs3 Ncbp3 Rgs18 Mtmr12 Arhgef40 Cnot2 Vamp2 Bank1 Cdc14a Ppp4r2 Ermn Cdc42bpg Lhx5 Dusp6 Styx Tmsb10 Mex3c Qki Fgf12
Gucy2f Tmem100 Map2 Relch Vegfc Pld5 Ski Rgs7bp Ncoa2 Dcaf10 Dnmt3a Fndc3b Vsnl1 1110004F10Rik Il10 Asb3 Bace1 Ric1 Paxip1 Cdyl2 Gbx2 Apobec4 Grpel2 Trp53bp2 Eya1
Cog3 Ltn1 Cdc42bpb Lrp12 Sp9 Hunk Mir223hg Dcbld2 Rnf44 Neto2 Abat Bsdc1 Slc6a17 Prkcd Desi1 Patl1 L3hypdh Dennd4a Aff1 BB287469 Stmn2 Dach2 Fyb1 Ap1s3 Fnip1
Dip2c Tead3 Rfx4 Ino80d Sox30 Atp1a1 Lsamp Ncoa5 Mettl3 Srpk2 St8sia2 Cep55 Tlcd4 St8sia4 Nptx2 Dipk2a Gabpb2 Cald1 Pfkfb2 Shisa6 Nova1 Hcfc1 Adam10 Psmd9 Kcnn2
Rnf38 Eif3a Prok2 Ccl22 Rasl11a Plekhf2 Plk4 Foxd3 Tnrc6a Bcl2 Gabrb1 Arih1 Vstm2a Myb Ndst1 Capza2 Fam78b Tmem161b Pate14 Foxg1 Spesp1 Zfp37 Hoxa10 Bloc1s4 Slc25a31
Kmt2c Nhsl1 Ubash3a Slc18a2 Cdh20 Med13 Ccng2 BC018507 Irgm2 Mgat4a Arhgef9 Xlr4b Zfp867 Pmepa1 Pknox1 Wnt5a Ube2h Elavl4 Zeb2 Aspn Adcy1 2310057M21Rik Sertad2 Tlx3 Defb20
Arhgap28 Zc3h7b Chd9 Ppp2r2c Uba3 Kat6a Pde10a Zcchc10 Zhx1 Lrp1b Sgpp1 Mylk Mpp2 Gnb2 Pcdha11 Dync1i2 Smad6 Dctn6 Pde1a Ppp1r3f Lrrc71 Pou4f1 Nfyb Cep350 Depdc7
Fgf7 Fam135a Noazfp Arid2 Plpp3 Dcx Hells Hr Epha8 Tcf4 Crispld1 Pitx2 Rnf214 Hoxd13 Shoc2 Tbl1xr1 Fgl2 Creb1 Fam131b Bcor Wnt5b
